Organism: Rattus norvegicus
Source: Alliance of Genome Resources disease annotations
Evidence codes: IEA electronic annotation

Associated genes (1):
- Chat (choline O-acetyltransferase): implicated via orthology, IEA based on CHAT (Hsa); IEA based on CHAT (Hsa), Chat (Mmu)

Disease: congenital myasthenic syndrome 6
A congenital myasthenic syndrome characterized by autosomal recessive inheritance of a presynaptic defect resulting in onset of muscle weakeness in infancy or early childhood and a tendency to have sudden apneic episodes that has material basis in homozygous or compound heterozygous mutation in the CHAT gene on chromosome 10q.
Identifier: DOID:0110671
Synonyms: CHAT-related condition; CMS1A2; CMS6; CMSEA; CMS Ia2; congenital myasthenic syndrome 6, presynaptic
Parent terms: is a autosomal recessive disease; is a congenital myasthenic syndrome; is a myasthenia gravis; is a Apnea
